Organism: Homo sapiens
Source: singleCellBase
Tissue: NA

Markers, PMID 30814735 (1):
- BAG1 (BAG cochaperone 1)

Cell type: Best4_otop2 cells, NA
Papers: Colonic epithelial cell diversity in health and inflammatory bowel disease
